Organism: Rattus norvegicus
Source: Gene Ontology annotations
Aspect: biological process
Evidence codes: IEA electronic annotation; IMP mutant phenotype; ISO sequence orthology

Genes annotated directly (3):
- Chd7 (chromodomain helicase DNA binding protein 7): involved in, IEA; ISO
- Ghsr: involved in, IMP PMID:12045256
- Hmga2 (high mobility group AT-hook 2): acts upstream of or within, ISO

Further genes annotated to more specific terms (20):
- Kiss1 (KiSS-1 metastasis-suppressor)
- Itsn1 (intersectin 1)
- Selenot (selenoprotein T)
- Arhgef7 (Rho guanine nucleotide exchange factor 7)
- Ghrl (ghrelin and obestatin prepropeptide)
- Madd (MAP-kinase activating death domain)
- Kalrn (kalirin, RhoGEF kinase)
- Sstr5 (somatostatin receptor 5)
- Ptpn11 (protein tyrosine phosphatase, non-receptor type 11)
- Gabbr1 (gamma-aminobutyric acid type B receptor subunit 1)
- Sirt1 (sirtuin 1)
- Adcyap1 (adenylate cyclase activating polypeptide 1)
- Sstr2 (somatostatin receptor 2)
- Ghrh
- Sstr3 (somatostatin receptor 3)
- Drd2 (dopamine receptor D2)
- Sstr1 (somatostatin receptor 1)
- Ghrhr
- Oga (O-GlcNAcase)
- Serp1 (stress-associated endoplasmic reticulum protein 1)

GO term: regulation of growth hormone secretion
Any process that modulates the frequency, rate or extent of the regulated release of growth hormone from a cell.
Identifier: GO:0060123
Parent terms: is a regulation of peptide hormone secretion
Regulates: regulates growth hormone secretion
Child terms with annotated genes: positive regulation of growth hormone secretion (13); negative regulation of growth hormone secretion (7)
